Organism: Mus musculus
Source: Alliance of Genome Resources curated wild-type expression
Aspect: anatomical structure

Genes expressed here (8):
- Esr1 (estrogen receptor 1 (alpha)): (TS26, immunohistochemistry) PMID:18513276
- Grb2 (growth factor receptor bound protein 2): (TS25, RNA in situ) PMID:7689150
- Pgap2 (post-GPI attachment to proteins 2): (TS24, knock-in reporter) PMID:31232685
- Serpine2 (serine (or cysteine) peptidase inhibitor, clade E, member 2): (TS24, RNA in situ) PMID:8306878
- Tgfb1 (transforming growth factor, beta 1): (TS24, RNA in situ) PMID:2015789
- Tgfb2 (transforming growth factor, beta 2): (TS24, RNA in situ) PMID:2015789
- Tgfb3 (transforming growth factor, beta 3): (TS24, RNA in situ) PMID:2015789
- Thbd (thrombomodulin): (TS24, immunohistochemistry) PMID:28306049

Further genes annotated to more specific terms (5):
Tnc, Sox10, Unc5c, Frzb, Neo1

Structure: ethmoid bone
Identifier: EMAPA:19018
Parent terms: is a viscerocranium bone; part of viscerocranium
Child terms with annotated genes: ethmoid bone cribriform plate (5)
